# layer 2 of FCx

Organism: Mus musculus
Source: Enrichr library Allen Brain Atlas
Set type: genes expressed above or below the brain average in a brain structure
Resource: http://www.brain-map.org/

Up-regulated or higher (301):
Abhd14a Acap1 Acrv1 Acsm3 Actl7b Adam33 Afap1l1 Ankrd1 Ap1ar Arfip1 Armcx3 Arpp19 Art1 Atg9a Atoh8 Atrx Best1 Bicdl2 Blvrb Bmp1 Bod1 Bola1 C15ORF40 C17ORF59 C17ORF89
C19ORF57 C1ORF106 C1qtnf6 Cacng3 Calcrl Capn5 Casc3 Ccdc27 Ccdc57 Ccin Ccl1 Ccnyl1 Cct6b Cd3g Cdc26 Cdh12 Cdkn2a Cdkn3 Ceacam19 Cebpe Ces5a Cetn1 Chd1l Chic2 Chit1
Chmp6 Chrm3 Chst14 Chst7 Ciao2a CLEC18B Clec4a2 Clec7a Csgalnact1 Csn2 Ctdp1 Ctnnd2 Ctu1 CXORF65 Cyb5d1 CYP2C9 Dact2 Cr2 Dlgap2 Dlgap3 Dnase1l2 Dpep2 Dpp3 Dpp4 Dpy19l1
Dpyd Dpys Dtwd1 Dusp23 Eapp Echdc2 Edn2 Efna4 Egfl6 Egln1 Entpd8 Eomes Epha3 Epyc Eri1 Erich1 Extl1 Fabp1 Fam124a Fbxl12 Fbxl7 Fer1l5 FLJ22184 Ftmt Gabrr1
Galnt4 Gata1 Gatad2b Gdf5 Gipc1 Gipc2 Gli3 Gng4 Gngt1 Gnl2 Golga4 Gpr158 Gpr3 Gpr55 Gramd4 Gtf3a H1f3 HIST2H3A Hkdc1 Hmcn1 Hpgds Htr7 Igfn1 Il1rapl2 Il1rn
Inpp5d Ints7 Kank3 Kbtbd12 Kcnb2 Kcnv1 Kel Klf10 Klhl2 Klhl28 Klhl31 Klk5 Krt1 Krt36 Krtap15-1 Laptm5 Las1l Liph Llph Lmln LOC100505767 Lrrc30 Lrrc4c Ltk Magohb
Man1a2 Map3k10 Mapk4 Atr Mst1r Mtr Myh13 Myo1g Mysm1 Ncapg2 Ncf2 Ncf4 Neb Nectin3 Neil2 Neurog2 Nlk Nmb Noazfp Nol4 Noxa1 Nphp1 Tec Nt5c Oas2
Oip5 Opcml Or10a2 Or10s1 OR1L6 Or2t6 Or56a3 OR7C1 Or8d4 Otud4 Otx1 Oxsm Padi4 Pak5 Palmd Pbk Pcdhb5 Pclo Pcsk2 Pdss2 Pef1 Pla2g1b Plb1 Pof1b Pot1a
Pramel13 Prdm1 Prex1 Prr15l Prrt4 Prss27 Prss45 Psmb10 Pusl1 Rab11fip2 Rab33a Rab44 Rad51c Ralgapa1 Ranbp3 Raph1 Rbbp9 Rbm44 Rbm7 Rdm1 Rgs20 Rnf146 Rnf169 Rorc Rpl7l1
Rragd Rsph14 Scube1 Sdhaf3 Sec61b Setdb2 Sgsm3 Sh2d4b Six5 Slc13a2 Slc22a14 Slc35f2 Slc5a8 Slc61a1 Slc9a9 Smad9 Smurf2 Snapc2 Snrnp35 Sntg2 Snw1 Spry2 Sra1 Srpk2 Stard8
Susd5 Syngr4 Tada1 Taf12 TAS2R10 Tas2r131 Tatdn3 Tdrd5 Tecpr2 Terb1 Tfpi2 Tgm6 Tlnrd1 Tmem121 Tmem181a Tmem215 Tmem40 Tmem63c Tmprss15 Tnfrsf11a Tnfrsf8 Tnnc1 Tph1 Trim11 Trip13
Trpm1 Trpv2 Ttc13 Ttll11 Tubgcp6 Tut4 Ube2e1 Ubtd2 Ugt2a1 Usp12 Usp44 Utp25 Vax1 Vgll2 Wdr48 Wnt2 Xpo5 Zbtb2 Zdhhc16 Zdhhc8 Zfp14 Zfp770 Zfp771 ZNF43 ZNF595
Zscan12

Down-regulated or lower (300):
Tmem242, Gas6, Ankrd24, Gltp, Tm2d3, Cryab, Glra2, Gja1, Osbpl9, Mad1l1, Tecr, Csrp1, Blmh, S100a16, Atxn2l, Ocln, Bcan, Arrdc3, Cd99l2, Mtrr, Pde9a, Adam23, Olig1, Dennd5a, Gatm,
Rhpn2, Rhog, Tmem63a, Tmem9, Aplp1, Atp5f1a, fh, Elovl1, Idh3a, Zfp219, Nop56, Ppp2r1a, Ralgds, Vdac3, Qki, Grina, C6ORF203, Ndn, Glo1, Uqcrc1, Coro1c, Creb5, Rela, Apeh, Dpp6,
Mag, Tead2, Ctps1, Eno2, Polr2m, Atp5po, Map2k6, Qdpr, Rnf13, Gpr37, Insig1, Ndufs8, Daam2, Bcat1, Wscd1, A1bg, Pacs2, Tmem234, Ngdn, Pik3c2b, Htr2c, Jun, Pcyt2, Myl6, Phgdh,
Optn, Tpra1, Hdac8, Fnbp1, Enpp6, Rap1gap, Htr1b, KIAA0930, Zdhhc20, Prrc2c, Fkbp4, Mtss2, Apoe, Canx, Tspan2, Mobp, Fam120b, Tspan6, Pllp, Pdgfrb, Cds2, Mpnd, Zfp423, Stmn3, Pla2g7,
Cenpf, Trpc4ap, Ciao1, Cd248, Rec8, Frmd4b, Ret, Fa2h, Ccdc6, Sdr39u1, Fzd8, Cpt1a, Rgs17, Setd7, Ndrg1, Chga, Sox10, Abhd14b, Cyp26b1, Sfpq, Nap1l5, Nfe2l3, Rcl1, Aldh1l1, Tnfrsf21,
Btd, Opalin, Nefh, Aspa, mt-Nd3, Etfa, Ank1, Ubn2, Mrps15, Atp13a5, Paip2, Rbms3, Pnpo, Cldn11, Fgfr2, Sema6d, Olfml1, Pcsk1n, Slc4a2, Mpdu1, Stim1, Fasn, App, Maged1, Gab1,
Gjc3, Tmem50b, Atp1a2, Ina, Cd81, Mbp, Rcan3, Ca2, Lrsam1, Rnf208, Clic6, Sez6l2, Nfx1, Snap47, Slc25a12, Rps8, Chst2, Peg3, Plekhh1, Picalm, Cdk5, Tpt1, Bex1, Chchd2, Myo1c,
Eef2, Rps7, Sema4g, Cd82, Fez1, Map4k4, Skp1, Slc17a6, Cacna2d2, Pycr3, Gas1, Omg, Slc25a3, Ndrg2, Haghl, Dip2a, Cfdp1, Eef1a2, Lgmn, Ctsd, Slc38a1, Gfra1, Ece2, Grik1, Rpl14,
Mrpl39, Rps24, Tatdn2, Ache, Septin4, Ndufv2, Uckl1, Pnma8b, Fgfr1, Psmb11, Ugt8a, Pofut2, Tacr3, Ccdc137, Gnpat, Noc3l, Kidins220, Slco3a1, Scyl1, Tppp3, Slc25a11, Rassf2, Frmd4a, Bsg, Gpr137,
Hdac11, Aldoc, Tulp4, Slc19a1, Sirt2, Gnas, Ltbp3, Kazn, Tspan3, Rpl13a, Caskin2, Mrps35, Hoxd9, Slc5a3, Mkln1, Nherf2, Lgals8, Ddx39a, Mrps22, B3galt5, Orc3, Gars1, Elmod3, Rit2, Fam162a,
Ndufv3, Cox6b1, Glul, Nrsn2, Inpp5f, Ube2l3, Tuba1b, Endod1, Flywch1, Fbrs, Slc44a1, Gabarap, Kndc1, Ttyh2, Rps27a, Scarb2, Fnta, Pigp, Acta1, Trim59, Sema6a, Capns1, Nr4a2, Plp1, Slc9a7,
Ptgds, Klf7, Gnb2, Stmn4, Slc2a5, Lamp1, Slc29a1, Sparc, Slc6a9, Atp1a4, Gprc5b, Abat, Krt26, Hcrtr1, Irak1, Zfp512, Plekhg3, Cntfr, Cst3, Unc5b, Ssr1, Rasgrf1, Mog, Dgkq, Mns1
